PMC10199266-mmc2.xlsx-RUNX1-DEGs-Unnamed 1 RUNX1
Homo sapiens, Enrichr library Rummagene transcription factors

Study: PMC10199266
Set type: gene sets mined from supplementary tables of open-access papers
Resource: https://rummagene.com/

Genes (567):
TAF4B PACSIN3 MSS51 SEPHS1 COA6 SLC39A1 ESYT3 NAB2 LEPROTL1 PROSER3 CMC4 AS3MT MYL12A DHCR7 GALNT6 SNX3 SLC33A2 UBE3C LDLR NFAT5 EGR2 MFAP3 PYCR1 LPAR6 RAB4B
BDH2 EHD3 STARD7 KIF21B INAFM1 MB DGCR2 C1QL1 RTN4R PDIA5 GALT B9D2 GSTZ1 PGM1 MYBL2 NDUFAF2 GPR157 CREG1 ZNF280C POU6F1 BNIP2 H4C4 TPI1 SPRY4 ZCCHC18
ISOC1 PLB1 APOA1 CD79A PYCR3 CD164 SPRTN CYP21A2 MOSPD1 TRIM34 CCDC142 CCDC71 HDAC10 NR1D1 SHISA5 TUSC3 FBXO21 RBM11 VMA21 ADORA2B PMEPA1 H3-3A PIF1 ETV5 NAGA
POM121 H4C5 TLR6 ITGA6 DUSP3 DCP2 MANF SQLE ALYREF EME2 MRC2 WDR54 EIF4EBP3 MGAT4A LCMT2 CSNK1G1 DHCR24 TM9SF2 MYO19 SRGAP2 PLEKHA8 SLC10A7 NUCKS1 PLEKHA8P1 TRAF6
SPRED2 ERCC2 ACSL5 ZBTB39 RUNX1 B4GALT4 SNX18 MB21D2 DTX1 TMED9 KLF2 PTP4A3 SACM1L BAG4 H2BC13 SLC7A5 CD244 YWHAE JMJD4 SIK1 PSMD5 FCMR PPIF HERPUD1 ATF6
TMEM141 CCDC86 CTDSPL IL9R CKS1B MBNL2 PGM2L1 PPP1R18 CENPF PORCN SAYSD1 UCP2 RANBP9 TTC7B NAGS ANTKMT E2F1 NDUFAF3 CHD1L PLCH1 CHMP6 DBH PABPN1L GORAB DEFB4A
F8A1 TRARG1 SLC7A6 CYP21A1P GOSR1 TMEM115 IFIT1 FZD1 MBP BMP10 HDDC3 NAT10 AEN CFAP73 CTDSPL2 KIFBP H4C15 ID3 SARAF H1-3 DDT QDPR YBX3 BCL2L11 HSD11B2
CNOT6 BTF3L4 SLC25A33 PGGHG POLD2 MOB4 DBF4 PIK3CB PTER ALDH4A1 COL6A3 CORO1A SLC38A5 SLC25A10 DDTL PGK1 ZNF746 CEBPE FOS GLB1 GAS2L1 STX2 FLYWCH2 XPNPEP2 H4C14
USP44 AMOTL2 SLC6A6 KDM4F PDIA3 VARS1 H3-5 IDH1 NIP7 TMEM88 CDR2 ETHE1 APBB1 UMAD1 RTL8B IRF8 MMD H3C13 TRUB2 TLR5 RCAN3 CHUK ACY1 OCSTAMP OCRL
THAP12 IMP3 SRD5A1 PSPC1 KMT5A TRHDE ASB13 CROT NOS3 GLIPR2 DYRK2 CXCR4 GYS1 SOX7 H4C11 H2AC8 EGR1 MPI SLC35F5 EIF2B4 GPR17 BRME1 S100A10 TMBIM6 SDF2L1
RPEL1 THG1L ELK4 ISY1 AMIGO2 H4C12 KLHL2 TPST2 SNRPGP15 UBE2V2 FAM86B1 TRIM67 METTL25 PALD1 CETN3 GLUD1 SLC4A8 NDUFAF1 ANKRD46 DMBT1 CKLF PSAT1 WDR3 IER3 POM121B
RPRD1B SIRPB1 SYCE1L E2F5 ERAS H2AC4 TUBB4B ATP6V0E1 INSIG1 POM121C SFXN2 PTGES2 GPR65 TMSB15A ABCB10 F8A2 TNPO1 SGPP1 COX4I1 KIF3B CHFR EIF2S3 FUOM MECP2 SPAG9
CST7 TSPAN7 FGR UXT G3BP2 DYNLL1 GPKOW LIMA1 NOP10 PELO SMARCD1 STAT5A DDIT4 MCL1 H1-5 TMA16 GFPT1 NOL7 SIRPG NDST3 TSPYL5 HDAC9 MCFD2 PRRG4 FADS1
MTCP1 MAN2B1 H2BC18 ASB6 CD3G GLRX PJVK SF3B2 N4BP1 PDE9A NARS2 H4C13 GZMM MYO1B SDHAF3 MYO7B CC2D1B PPA2 RAB8B MYL12B GPR18 SNRPG MDGA1 TMEM26 GPR68
PLS1 CDC25A H3C15 SOWAHA ZNF622 FAM162A CCR9 GPR3 CLEC2D EEF2KMT GCAT CDC42SE1 EIF2S3B GPR75 ISY1-RAB43 PTRH1 PLAAT5 FOSB SNRPC DCAF4 AAAS HSD17B8 PUS7 H4C3 IFIT1B
NOTCH3 KHK SMIM13 H4C1 H1-4 P2RX7 CISD3 ARC NLRP1 KIFC3 ETV4 SARDH PTS MTPN SPATA22 CCNB2 MAGT1 NLRP3 NINJ2 MAPK6 KLHL15 LASP1 CDK19 LZTFL1 ALDOC
SNRPB APP PER2 GLB1L2 COX7A2L RMND5A BUB1 CNNM4 KYAT3 TNFRSF1B PDCD7 ATP6V0E2 CHEK1 ZCCHC12 VPS26A H4C6 FUZ SLC6A19 HSPA5 EXOSC4 SLFN12 TAMALIN PTGES3 SLFN12L KDM4D
ZDHHC4 EIF4EBP2 RTL8A GLDC POLR3G TKTL1 TXK DCAF4L2 CAMK2N1 H1-2 MAP2K6 MMAB ABTB2 RCBTB2 DEFB4B TMCO6 XPO7 PPP4R3A H3C14 SPINK2 DGKE BUB3 H2BC5 KPNA3 ATP6V1H
RBPMS2 EPAS1 KIF3A RAB11B LYG1 GINM1 IGFBP2 SLC4A7 ARSG TOP2A SEH1L GZMA SLC37A4 GNGT2 IL4 WASF1 H4C9 ANTXR1 PTPRK SLC18B1 USE1 PCED1B HOXA7 PLEKHB2 SNX12
HVCN1 RPP14 CSTF2T CD44 SNRNP25 ARG2 SRP9 RBBP4 NRAS EIF4A1 CRTAM BCKDK PLXNA3 PROZ ZNF683 ACSL4 PKM HMGCS1 ZFHX2 TCEA1 MLLT6 ZFP91 SLC31A1 GFRA3 USP9Y
GPR142 DCAF4L1 JOSD2 TERF2 SAPCD2 DCBLD2 PEX5L KANK1 AASDHPPT CBS VCAN ANAPC13 PHETA1 ATP8A2 RASAL1 PRDX2 SKAP1 FBXO28 TTPAL H4C8 PPP1R16B DIABLO SARM1 WDR83OS RBFA
HDC XPO5 DDI2 H4C2 TIMP1 RPE PNKP H4C16 KDM4E GLUD2 CR2 CCNB1 IGF1R TSPAN13 SPTLC1 MPND HGH1 RTL8C GAMT TMEM132D CRYL1 TMEM38B RNF11 SUSD4 SLA
EPHX2 PAFAH1B2 SCN7A CORO1B F8A3 ZNF593 CDC42 TK1 FAM86B2 ORMDL2 PCK2 EBPL BTG2 HAS3 PURA CD300A IFFO2
